GO term: CD8-positive, alpha-beta T cell lineage commitment
Species: Macaca mulatta
Database: Gene Ontology annotations
Description: The process in which an immature T cell becomes committed to becoming a CD8-positive, alpha-beta T cell.
Identifier: GO:0043375
Synonyms: CD8-positive, alpha-beta T cell fate commitment; CD8-positive, alpha-beta T lymphocyte lineage commitment; CD8-positive, alpha-beta T-cell lineage commitment; CD8-positive, alpha-beta T-lymphocyte lineage commitment
Parent terms: is a alpha-beta T cell lineage commitment; is a CD4-positive or CD8-positive, alpha-beta T cell lineage commitment; part of CD8-positive, alpha-beta T cell differentiation
Aspect: biological process
Evidence codes: IEA electronic annotation

Genes annotated directly (1):
- TOX (thymocyte selection associated high mobility group box): involved in, IEA
